ribonucleoside monophosphate biosynthetic process
Candidozyma auris, Gene Ontology annotations

The chemical reactions and pathways resulting in the formation of a ribonucleoside monophosphate, a compound consisting of a nucleobase linked to a ribose sugar esterified with phosphate on the sugar.

Identifier: GO:0009156
Synonyms: ribonucleoside monophosphate anabolism; ribonucleoside monophosphate biosynthesis; ribonucleoside monophosphate formation; ribonucleoside monophosphate synthesis
Parent terms: is a nucleoside monophosphate biosynthetic process
Child terms with annotated genes: purine ribonucleoside monophosphate biosynthetic process (17); pyrimidine ribonucleoside monophosphate biosynthetic process (4)
Aspect: biological process
Evidence codes: IEA electronic annotation

Genes annotated directly (3):
- B9J08_001298: acts upstream of or within, IEA
- B9J08_001772: acts upstream of or within, IEA
- B9J08_000012: acts upstream of or within, IEA

Further genes annotated to more specific terms (21):
- B9J08_000800
- B9J08_001606
- B9J08_001850
- B9J08_001975
- B9J08_002742
- B9J08_003309
- B9J08_003860
- B9J08_003951
- B9J08_004225
- B9J08_004289
- B9J08_005078
- CJI97_000319
- CJI97_001704
- CJI97_002160
- CJI97_002796
- CJI97_002826
- CJI97_003384
- CJI97_004071
- CJI97_004351
- CJI97_005163
- CJI97_005609
